Organism: Homo sapiens
Source: Harmonizome dataset GeneRIF Biological Term Annotations
Set type: biological term
Association: gene-biological term associations from literature-supported statements describing functions of genes
Measurement: association by literature curation

Genes (17):
ABCA1, BCL2L11, BLVRA, BRCA1, CD19, CDKN1A, ECT2, FCER2, FUT4, IFNG, IGF2, MYC, NOX1, TERT, TNFRSF10B, TNFRSF10C, TNFSF13B

Gene set: pbl
